THPO
Homo sapiens, Probes & Drugs

Targets (16):
- GABRA1 (gamma-aminobutyric acid type A receptor subunit alpha1): biochemical pActivity 4.14
- GABRA2 (gamma-aminobutyric acid type A receptor subunit alpha2): biochemical pActivity 4.14
- GABRA3 (gamma-aminobutyric acid type A receptor subunit alpha3): biochemical pActivity 4.14
- GABRA4 (gamma-aminobutyric acid type A receptor subunit alpha4): biochemical pActivity 4.14
- GABRA5 (gamma-aminobutyric acid type A receptor subunit alpha5): biochemical pActivity 4.14
- GABRA6 (gamma-aminobutyric acid type A receptor subunit alpha6): biochemical pActivity 4.14
- GABRB1 (gamma-aminobutyric acid type A receptor subunit beta1): biochemical pActivity 4.14
- GABRB2 (gamma-aminobutyric acid type A receptor subunit beta2): biochemical pActivity 4.14
- GABRB3 (gamma-aminobutyric acid type A receptor subunit beta3): biochemical pActivity 4.14
- GABRD (gamma-aminobutyric acid type A receptor subunit delta): biochemical pActivity 4.14
- GABRE (gamma-aminobutyric acid type A receptor subunit epsilon): biochemical pActivity 4.14
- GABRG1 (gamma-aminobutyric acid type A receptor subunit gamma1): biochemical pActivity 4.14
- GABRG2 (gamma-aminobutyric acid type A receptor subunit gamma2): biochemical pActivity 4.14
- GABRG3 (gamma-aminobutyric acid type A receptor subunit gamma3): biochemical pActivity 4.14
- GABRP (gamma-aminobutyric acid type A receptor subunit pi): biochemical pActivity 4.14
- GABRQ (gamma-aminobutyric acid type A receptor subunit theta): biochemical pActivity 4.14
